Organism: Homo sapiens
Source: ChEA3 tissue library, osteoblast
Content: genes co-expressed with the factor in samples of this tissue

Co-expressed genes (300):
CLTCL1, ZNF225, ZMYM6, ZNF234, ZNF419, ZNF549, ZNF44, SMG1P7, GLS, SKIL, ZMYM2, ITGAV, ACVR2A, ZNF75A, AOPEP, HEATR5B, SLC35F5, MIA2, ZNF18, RASSF9, ZMYM5, ZNF566, CHD9, FNDC3B, SCART1,
CMKLR2, PTPDC1, DHX32, FAP, MARK3, ZNF638, VPS13A, MXD1, TTC13, SNX25, SNX14, TRIM13, AKAP9, GOLGA2P11, RAB11FIP1P1, UGGT2, OSBPL10, AP4E1, ANKRD26, ANKIB1, RAB3GAP2, ZNF284, KLC1, CDK13, DNAH1,
ZNF776, BMS1P2, USP45, HMBOX1, ZNF606, DCUN1D4, GON4L, ZNF780B, NPHP3, DOP1A, GPBP1L1, ZNF224, AC063976.7, N4BP2L2, UBE2Q2P1, ZNF439, DEPTOR, ERV3-1, ZNF568, CHST15, DNAJC10, GOLGB1, ZNF841, BRWD1, DENND1B,
ATF2, COG3, STX7, USP34, BTAF1, FRS2, OSBPL8, BACH1, ZNF772, CPN2, ZNF708, BRAF, ZNF461, GATAD1, KDM5B, FBXO42, PDCD6IP, VMP1, CASK, SENP6, FEM1B, ITGA11, DNAJB14, POLI, ZNF12,
SEL1L, ZNF333, LRP2BP, SKIC3, SNX13, LMF1, MARCKSL1P1, ZNF529, KIAA0753, IARS1, CYP2R1, NDFIP2, ZNF761, EFCAB13, ZNF570, TTC34, FAM185A, GXYLT2, S100PBP, RNF41, DMXL1, VPS50, EFCAB6, ATOSA, CCDC144BP,
VPS8, SRD5A1, MFN1, NAA30, PLG, ARFGEF1, RP11-274B21.1, GPR135, NCOA3, SCYL3, TRPC1, CA13, GPATCH2L, TAS2R14, UBN2, ZNF800, POLN, PARGP1, KCTD18, TBC1D12, ZNF417, MICAL3, NEK7, UBR2, APPBP2,
NPIPB4, LMO7, ZNF287, BCLAF3, CNEP1R1, CFL1P1, ROR1, DDHD1, CDH11, MIB1, ULK4, SLC30A7, ATP11B, MMP24, ZDHHC21, TMEM106B, RIC1, HAPSTR1, GOLM2, MED13, SLC39A9, CDKN2B, CMTR2, MON2, ZNF140,
CLN5, TMEM67, ADAMTS6, RP11-632K20.7, EVI5, VCAM1, ATP10D, ZNF514, PLEKHA3, CPLANE1, RP11-792A8.3, CHFR, MRPS31P5, ALG11, ZNF671, OSBPL2, ATM, ITCH, TLR6, ZBTB11, ZNF846, ZFP90, ZNF134, ZC3HAV1L, ZNF468,
ATAD2B, SEC31A, ZSCAN20, TOGARAM1, SLC39A6, CMTM4, TUBE1, EOGT, ZNF84, ZNF493, ZNF548, PCNX4, RP11-23J9.7, ZC3H11A, APBB2, USP35, AAK1, RELCH, COP1, ZNF418, C19orf12, ZNF737, LCA5, BRD10, STRN3,
AC024560.3, ZNF148, TECRL, HECTD1, PPIP5K1, NADK2, RNF11, SHPRH, CDC16, DMTF1, KLHL28, THBS3, TTC14, MPDZ, DAAM1, GFPT1, SETX, ZNF329, ZNF91, ZNF836, ANKRD36, INTS6, ITSN2, SPIRE1, PFN1P2,
PTAR1, NBPF12, INVS, FAM151B, STT3B, PCNX1, SLC22A3, ATMIN, TUSC3, GPR34, SMG1, CATSPERT, ARID4B, HACE1, FAM219B, SNX30, DMRTA1, DTWD2, HHIPL1, LRIG2, PGBD2, ZNF780A, RPS4XP5, TBC1D19, SCAND2P,
EBLN2, PHF20L1, FBXL4, RXFP4, SS18, CPEB4, PLGLB1, WDR11, UHRF2, SCFD1, ZNF623, PCNX2, PTEN, ZSCAN31, ZNF189, RANBP2, CLDN12, PTPN4, SRPK2, TANGO6, TRAPPC11, ZNF717, FAT1, MICU3, LRRC37A3

Transcription factor: ZNF773 (zinc finger protein 773)
